Set: primitive erythrocyte differentiation (GO:0060319)
Species: Danio rerio
Database: FishEnrichr library GO Biological Process 2018
Set type: genes annotated to a Gene Ontology biological process

Genes (19):
cicb hdac9b numb chrac1 kdm6bb kat5a tet2 phf8 tspo smarca1 prdm12b ash2l actr2b numbl meis1b prdm15 chd7 klf1 epc2
